# UNCX (UNC homeobox)

Organism: Homo sapiens
Source: ChEA3 tissue library, muscle
Content: genes co-expressed with the factor in samples of this tissue

Co-expressed genes (299):
TAFA4, KLHL14, FOXH1, EPHA8, DOK4, COL22A1, NPFFR2, PDK1, SORCS1, REEP6, NKX2-5, GATA5, BMP2, RTN4RL1, RP11-76H14.2, SLC30A3, GJA3, PNMA3, HOXB1, PTH1R, SORCS3, VCAM1, ARTN, MAPK4, ATP1A1,
FAM222A, FBN2, WFIKKN1, IRX1, TLE6, RALYL, TBKBP1, IRX4, ODAM, BMP7, BEX4, PTH2, KCNJ5, DOC2GP, EXTL3, ISOC1, F11R, BNIP3P1, CREM, IRX2, NKX2-6, FAM131C, WNT2, EPHB3, MMP15,
CPS1, PPP1R13B, TRPC3, BRINP2, RADIL, CASP9, FGF18, ATP1B2, C1QTNF4, CLDN19, RSPO3, PCYT1B, OBSL1, MYCN, MAGEF1, LL0XNC01-131B10.2, RXRG, DIPK1B, GATA4, VSTM2L, KNDC1, IGKV2OR2-1, AKAP8L, SPSB4, TGIF2,
AC108059.1, TM7SF2, ZSCAN1, CLCNKA, SMIM10L2A, KCNN1, CLCNKB, ADGRB2, RP11-326C3.4, PRKCZ, PFKP, TMEM92, NRTN, GFY, ZNF467, LRFN1, GGA2, PRKCH, GAL3ST3, MYH6, PAQR6, NLGN3, ARID3B, IRX3, PPP2R1A,
MIR1915HG, CASKIN1, LYZL4, TRMU, TSPAN15, JPH3, LPCAT4, PLPPR3, TMEM41A, ZMYM3, HK1, NUDT4, SC5D, LRRN4, CYFIP2, SMAD6, KCNIP2, FBH1, IGKV2OR2-8, SAMD10, AMT, RIMBP2, SPHKAP, EMILIN2, DHRS13,
ERHP1, LBH, PDK3, TARDBPP2, TMEM121B, IL25, APBB1, RND2, CDH3, CRACR2B, USH1G, SREBF2, PKP2, MASP1, PSAPL1, CCDC160, PRDM16, HCN4, DCST2, OGDHL, SALL2, DNAJC6, CAMSAP3, PLCXD3, KCNC3,
ADCY8, KRT8P7, TMEM163, RBPMS2, ADRA2B, EPOR, ERBB2, MAT1A, NPY5R, CHMP4C, MCRIP2P1, DPP3P2, BEX3, SGPP2, SOX12, TMC6, LMNTD2, TRIM24, CRIP2, SYNGR3, HID1, XPR1, CXXC4, EPB41L3, BIK,
BAMBI, ID4, FAM201B, SPINT2, USP11, TNNT2, RIMKLA, MAPKBP1, TBX10, SHROOM2, TMEM200C, KRT8P22, LIX1, PDE6B, DAB1, ADGRG7, EZR, ARMH4, DRD3, RHOT2, KDM4B, GABBR1, PLEKHA7, CACFD1, SNRPN,
MKRN1, NAA40, GPR148, EMC10, GPX5, IRX5, FAM241B, COQ8B, SLIT1, LSR, PGAM1, GP1BB, KCNJ4, GGT3P, DMRTC1, CLDN6, RRP7BP, PPP1R26, ANKRD63, BAZ2A, RP11-578F21.10, RP11-217O12.1, MACROH2A1, ZFP36L1, DLG3,
WDR86, ARHGAP42, SUSD4, MEIS2, QPRT, TMEM178A, PRR36, DENND1C, CACNB2, PDXP, DNAJC5G, ATP6V1G2, MACROH2A2, RCOR2, MAN1C1, C19orf67, FUT5, GOLGA2P7, RASL11B, MYBPC3, RPS27P25, HTR1B, CBX4, TBX21, KCNH2,
TSC22D1, CIB2, FGF10, ATP5F1B, PRDX2, GCK, MYL7, LAPTM4B, OR7E14P, KIF26B, SCMH1, DNAI1, CACHD1, ZSCAN18, SYN1, PCDHAC2, ZNF48, DSP, DACT1, PPP1R13L, GIPR, CXADRP1, ZC4H2, HEY2, B4GAT1,
AC010980.2, EFNB3, PLD3, KLHDC9, CLDN9, CRLS1, NIPSNAP1, BEX2, OR13C9, ANKZF1, CCNJL, LLGL2, SH3GL3, ACVR1B, ZNRF3, SSPOP, HMGN3, KRT8P48, RP11-554D14.2, CTB-162E12.1, IGSF3, TSEN54, RASSF7, SEPTIN12
